Organism: Homo sapiens
Source: miEAA, GO Annotations indirect mature

microRNAs (14):
hsa-miR-142-3p, hsa-miR-5700, hsa-miR-3065-5p, hsa-miR-196a-3p, hsa-miR-92b-3p, hsa-miR-34a-5p, hsa-miR-4724-5p, hsa-miR-3613-3p, hsa-miR-193b-3p, hsa-miR-4708-3p, hsa-miR-6867-5p, hsa-miR-186-5p, hsa-miR-574-5p, hsa-miR-6809-5p

microRNA set: ADP-D-ribose modification-dependent protein binding (GO:0160002)
